Disease: juvenile myoclonic epilepsy 10
Species: Xenopus tropicalis
Database: Alliance of Genome Resources disease annotations
Description: A juvenile myoclonic epilepsy that has material basis in heterozygous mutation in ICK on chromosome 6p12.1.
Identifier: DOID:0111325
Synonyms: EJM10
Parent terms: is a juvenile myoclonic epilepsy
Evidence codes: IEA electronic annotation

Associated genes (1):
- cilk1 (ciliogenesis associated kinase 1): implicated via orthology, IEA based on CILK1 (Hsa)
